# endocytosis (GO:0006897)

Organism: Caenorhabditis elegans
Source: WormEnrichr library GO Biological Process GeneRIF
Set type: genes linked to the term through PubMed papers that mention both

Genes (26):
act-1, apa-2, arr-1, atg-9, bec-1, cdc-42, fat-1, fmo-2, gop-1, hlh-30, hpk-1, hsf-1, kin-1, klf-1, klf-3, mig-1, ncap-1, rab-10, sid-1, sid-3, sma-10, sma-6, tald-1, unc-108, unc-6,
vang-1
